# PMC8121977-mmc6.xls-HSC1 specific-Gene Overlap Up In HSC1 Vs HSC2 And HSC-specific

Organism: Homo sapiens
Source: Enrichr library Rummagene signatures
Set type: gene sets mined from supplementary tables of open-access papers
Resource: https://rummagene.com/

Labelled up (59):
AEBP1, ANXA1, ARID5B, C1S, C7, CCDC80, CCL2, CCN1, CFH, CH25H, COL1A1, COL1A2, COL4A4, COL6A2, DOK5, DPT, EFEMP1, ELN, FBLN1, FBLN5, FGF7, FIBIN, FRZB, GEM, GFPT2,
GPC3, GSTM1, GSTM5, HAS1, HAS2, ITGBL1, LHFPL6, LMNA, LOXL1, LUM, MFAP4, MFGE8, MMP19, MMP2, MSC, NFASC, NTRK2, OGN, PCOLCE, PDLIM4, PMP22, PODN, PTGDS, RGS16, SLIT3,
SRPX, SSPN, STEAP2, THBS1, THY1, TPM2, TWIST2, VASN, VIM

Study: PMC8121977
